microRNA set: GO0001771 immunological synapse formation
Species: Homo sapiens
Database: miEAA, miRWalk GO mature

microRNAs (4):
- hsa-miR-148b-3p
- hsa-miR-21-5p
- hsa-miR-335-5p
- hsa-miR-9-5p
